Organism: Homo sapiens
Source: Orphanet rare diseases and associated genes

Associated genes (1):
- GUCY2C (guanylate cyclase 2C): disease-causing germline mutation(s), PMID:22521417

Disease: Intestinal obstruction in the newborn due to guanylate cyclase 2C deficiency
Intestinal obstruction in the newborn due to guanylate cyclase 2C deficiency is an extremely rare, autosomal recessive, gastroenterological disorder reported in three families so far that is characterized by meconium ileus without any further stigmata of cystic fibrosis including pulmonary or pancreatic manifestations. Two of the reported patients developed chronic diarrhea in infancy. Homozygous mutations in the GUCY2C gene (12p12) leading to marked reduction or absence of enzymatic activity of guanylate cyclase 2C were found in the affected patients. The disease was reported to show partial penetrance.
Identifier: ORPHA:314376
Parent terms: is a Rare disease involving intestinal motility
